PAK4
Homo sapiens, Harmonizome dataset KEA Substrates of Kinases

p21 protein (Cdc42/Rac)-activated kinase 4. PAK proteins, a family of serine/threonine p21-activating kinases, include PAK1, PAK2, PAK3 and PAK4. PAK proteins are critical effectors that link Rho GTPases to cytoskeleton reorganization and nuclear signaling. They serve as targets for the small GTP binding proteins Cdc42 and Rac and have been implicated in a wide range of biological activities. PAK4 interacts specifically with the GTP-bound form of Cdc42Hs and weakly activates the JNK family of MAP kinases. PAK4 is a mediator of filopodia formation and may play a role in the reorganization of the actin cytoskeleton. Multiple alternatively spliced transcript variants encoding distinct isoforms have been found for this gene. [provided by RefSeq, Jul 2008] (NCBI Entrez Gene Database, 10298)

Link: http://www.ncbi.nlm.nih.gov/gene/10298
Set type: kinase
Association: substrate-kinase associations from low-throughput or high-throughput phosphoproteomics data
Measurement: association by data aggregation

Genes (8):
ARHGEF2, CTNNB1, RAN, PAK4, PXN, SFN, MYL12B, ITGB5
